Organism: Bos taurus
Source: Gene Ontology annotations
Aspect: molecular function
Evidence codes: IEA electronic annotation

Genes annotated directly (1):
- GDPD2 (glycerophosphodiester phosphodiesterase domain containing 2): enables, IEA

GO term: GPI anchor phospholipase C activity
Catalysis of the reaction: glycoprotein phosphatidylinositol + H2O = phosphatidate + glycoprotein inositol, by cleavage of the  first phosphodiester bond between the phosphate and glycerol.
Identifier: GO:0140335
Synonyms: glycoprotein phospholipase C activity; glycosylphosphatidyl inositol-anchor protein phospholipase C activity; GPI-PLC activity
Parent terms: is a C-type glycerophospholipase activity
